Organism: Mus musculus
Source: TFLink, small- and large-scale evidence

Targets (356):
1700049E17Rik1 1700049E17Rik2 2210016L21Rik 4930455H04Rik 4930555F03Rik A730061H03Rik Abcd2 Abi2 Acbd5 Acvr1b Adam23 Adgrb3 Aknad1 Akr1c12 Akr1c13 Akr1c19 Akr1e1 Alkbh5 Alyref2 Anapc15 Anapc5 Ankfn1 Ankhd1 Ankrd22 Anxa10
Ap1m1 Arhgap1 Arhgap11a Arhgef10l Arid1b Asl Atp6ap2 B3glct B4galt3 Baz1a Bcas1 Bclaf3 Bhmt Brca2 Brpf1 Ca11 Calcrl Cald1 Ccdc162 Ccdc30 Ccdc32 Ccdc77 Ccdc88a Cct3 Cct5
Cdk11b Cdk2ap2 Cdnf Cela1 Celf1 Cep170 Cfap97 Chaf1a Chd7 Chn1 Chuk Clec2e Cmip Col11a2 Cop1 Cox6c Cpa2 Cpeb3 Creb3l1 Crebl2 Crem Crlf2 Csgalnact2 Ctdspl Cyp4b1
Cyp4f18 D8Ertd738e Dap Dcaf11 Dctpp1 Dcun1d3 Def8 Dennd11 Depp1 Dhx16 Dixdc1 Dmbt1 Dnpep Dop1a Dusp6 Egr2 Esrra Etv1 Exoc1 F8 Fa2h Fam110b Fam133b Fam135a Fam3b
Fam78a Fbxl22 Fbxo46 Flywch2 Fmc1 Foxp2 Frg1 Frg2f1 Fry Fsd1l Fstl5 Fyn Fzd5 G6pc2 Gab3 Gabarapl2 Galnt3 Gata4 Gbf1 Gcg Gck Gm11111 Gm11146 Gm12258 Gm16223
Gm16253 Gm4791 Gm6899 Gnas Gpkow Gpx3 Grhl2 Gripap1 Gspt1 Gtpbp1 Gzmk H2ac25 H6pd Hdac9 Herc1 Hexd Hhex Hip1 Hnrnph1 Hnrnph3 Hnrnpk Hnrnpu Hspa14 Iapp Ift80
Ighg2b Il18 Ing3 Ins2 Ints6 Ip6k2 Kcnh2 Kctd5 Kctd6 Kdm5b Khdc4 Klhl1 Lgr6 Lmo3 Lmo4 Lrrc42 Lrrc8d Lrrfip1 Lrwd1 Luc7l2 Luc7l3 Madd Map3k5 Map3k8 Maskbp3
Matr3 Mdh1 Mecom Mef2c Meis2 Mep1a Morc4 Mrps22 Mrps33 Msh5 Mt-Cyb Mtfr2 Mtnd4 Mtnd4l Myl6 Myo10 Myt1 Myt1l Nalf1 Ncoa2 Ncoa6 Ndel1 Neurog3 Nfe2l1 Nhlh2
Nkx2-5 Nnmt Npepps Nr5a2 Nsmaf Nt5c3 Ogg1 Or4a2 Or4m1 Or5al6 Or8h8 Osbp Otop3 Otud4 Otx1 Pafah1b1 Pax4 Pax6 Pdzrn4 Pex7 Phactr1 Phc2 Phyhipl Pigk Pkd2
Pkia Pkn2 Pnpla8 Poc1a Polg Polr3b Ppargc1a Ppm1h Ppm1l Prdm13 Prkab2 Prorp Psmc4 Ptar1 Rab11a Rab25 Rab40c Rabggtb Rac1 Rad21l Rapgef2 Rasa1 Rbfox2 Rbm25 Rcan3
Rcor3 Rfx6 Rgma Rhd Rimklb Rnd2 Rora Rpl18a Ruvbl1 Saa2 Scpppq1 Serpini2 Setd2 Sgms1 Sidt1 Sik3 Skida1 Slc15a2 Slc25a12 Slc2a2 Slc2a5 Slc31a1 Slc37a1 Slc4a1ap Slc6a20a
Smad7 Smarcd2 Snx6 Sp3 Spc25 Spcs3 Spred2 Sptlc2 Srm Ss18l2 St14 St18 Stk3 Supt7l Svopl Syt16 Taf5 Tafa1 Tanc1 Tcerg1 Tcf12 Tcf24 Tcf4 Tcim Tcp1
Tesk2 Tex14 Tlnrd1 Tm6sf1 Tmem11 Tmem163 Tmem260 Tmem97 Tnfaip3 Tnfsf12 Tnfsfm13 Tnk1 Tph2 Trim17 Trp53i13 Trp73 Tsacc Tshz1 Tspan5 Ttc3 Ttc32 Uba1 Unc13b Unc93b1 Usp43
Uts2b Vapb Vezf1 Vmn1r11 Vmp1 Vrk2 Vrk3 Wbp2nl Wdr75 Wnt3 Xlr3b Xlr3c Xxylt1 Yipf5 Zbtb18 Zbtb20 Zc3h12d Zc3h7a Zfhx4 Zfp207 Zfp236 Zfp408 Zfp473 Zfp512b Zfp652
Zfp667 Zfp672 Zfp945 Zfp949 Zfp964 Zmpste24

Transcription factor: Pdx1 (pancreatic and duodenal homeobox 1)
